lethality, complete penetrance
Mus musculus, Mouse Genome Informatics, Mammalian Phenotype annotations of single-gene genotypes

all individuals of a given genotype in a population die before the end of the normal lifespan but time(s) of death are unspecified

Identifier: MP:0011400
Synonyms: complete lethality
Parent terms: is a abnormal survival

Genes whose perturbation gives this phenotype (35):
- d-100H: d-100H/d-100H
- Ikzf1 (IKAROS family zinc finger 1): Ikzf1<tm1.1Smale>/Ikzf1<tm2Kge> PMID:24013668; Ikzf1<tm2Kge>/Ikzf1<tm2.1Smale> PMID:24013668
- Gnao1 (guanine nucleotide binding protein, alpha O): Gnao1<tm2Rneu>/Gnao1<tm2Rneu> PMID:19225179
- Oca2 (oculocutaneous albinism II): Oca2<p-98H>/Oca2<p-98H>; Oca2<p-99H>/Oca2<p-99H>
- Itgb1 (integrin beta 1 (fibronectin receptor beta)): Itgb1<tm13.1Ref>/Itgb1<tm13.1Ref> PMID:22561348; Itgb1<tm10.1Ref>/Itgb1<tm10.1Ref> PMID:22561348; Itgb1<tm14.1Ref>/Itgb1<tm14.1Ref> PMID:22561348
- Gad1 (glutamate decarboxylase 1): Gad1<tm1Zjh>/Gad1<tm1Zjh> PMID:26261347
- Erg (ETS transcription factor): Erg<tm1.1Path>/Erg<tm1.1Path> PMID:25062690
- Pfn1 (profilin 1): Pfn1<tm2.1(GFP/ACTB)Wit>/Pfn1<tm2.1(GFP/ACTB)Wit> PMID:17049405
- Dip2c (disco interacting protein 2 homolog C): Dip2c<em2Ywz>/Dip2c<em2Ywz> PMID:32707302
- Vangl2 (VANGL planar cell polarity 2): Vangl2<tm1.1Mdea>/Vangl2<tm1.1Mdea> PMID:22363783
- Eef1a1 (eukaryotic translation elongation factor 1 alpha 1): Eef1a1<tm1Tcrl>/Eef1a1<tm1Tcrl> PMID:25809849
- Pitpna (phosphatidylinositol transfer protein, alpha): Pitpna<vb>/Pitpna<vb> PMID:7139332
- Bmpr2 (bone morphogenetic protein receptor type 2): Bmpr2<tm1Mmue>/Bmpr2<tm1Mmue> PMID:26076038
- Fbxw7 (F-box and WD-40 domain protein 7): Fbxw7<tm2Iaai>/Fbxw7<tm2Iaai> PMID:23791182
- Tcf7l2 (transcription factor 7 like 2, T cell specific, HMG box): Tcf7l2<tm1a(EUCOMM)Wtsi>/Tcf7l2<tm1a(EUCOMM)Wtsi> PMID:23028378
- Pax1 (paired box 1): Pax1<Un-s>/Pax1<Un-s>
- Smarcd2 (SWI/SNF related BAF chromatin remodeling complex subunit D2): Smarcd2<tm1.1(KOMP)Vlcg>/Smarcd2<tm1.1(KOMP)Vlcg> PMID:28303890
- Clp1 (CLP1, cleavage and polyadenylation factor I subunit): Clp1<tm1.1Pngr>/Clp1<tm1.1Pngr> PMID:23474986
- Nemf (nuclear export mediator factor): Nemf<pdft>/Nemf<pdft> PMID:32934225
- Sfpq (splicing factor proline/glutamine rich (polypyrimidine tract binding protein associated)): Sfpq<Gt(BC0256)Wtsi>/Sfpq<Gt(BC0256)Wtsi> PMID:22966205
- Picalm (phosphatidylinositol binding clathrin assembly protein): Picalm<tm1Towa>/Picalm<tm1Towa> PMID:22363754
- Arid1b (AT-rich interaction domain 1B): Arid1b<em1Iha>/Arid1b<em1Iha> PMID:28867767
- Taok1 (TAO kinase 1): Taok1<em1Bcgen>/Taok1<em1Bcgen> PMID:37656623
- t (t-complex): t<h7m2>/t<h7m2> PMID:8690273
- Adar (adenosine deaminase, RNA-specific): Adar<em1Stsn>/Adar<tm1Olds> PMID:34343497
- Ruvbl2 (RuvB-like AAA ATPase 2): Ruvbl2<M1Btlr>/Ruvbl2<M1Btlr> PMID:22761313
- Chd7 (chromodomain helicase DNA binding protein 7): Chd7<Trooper>/Chd7<Trooper> PMID:29615807
- Asxl1 (ASXL transcriptional regulator 1): Asxl1<tm1a(EUCOMM)Wtsi>/Asxl1<tm1a(EUCOMM)Wtsi> PMID:23870131
- Cul3 (cullin 3): Cul3<tm1Suc>/Cul3<tm1Suc> PMID:26490675
- Plk3 (polo like kinase 3): Plk3<tm1Elan>/Plk3<tm1Elan> PMID:24128992
- Kdm4c (lysine (K)-specific demethylase 4C): Kdm4c<Gt(897)Tgen>/Kdm4c<Gt(897)Tgen> PMID:26248577
- Mecom (MDS1 and EVI1 complex locus): Mecom<tm1Aspe>/Mecom<tm1Mmor> PMID:21666053
- Bcas2 (BCAS2 pre-mRNA processing factor): Bcas2<tm1Lil>/Bcas2<tm1Lil> PMID:26428007
- Pkd1 (polycystin 1, transient receptor potential channel interacting): Pkd1<tm2Pcha>/Pkd1<tm2Pcha> PMID:25574838
- Insm1 (insulinoma-associated 1): Insm1<tm1.1(GFP/cre)Mgn>/Insm1<tm1.1(GFP/cre)Mgn>
